Organism: Homo sapiens
Source: miEAA, GO Annotations indirect mature

microRNAs (33):
hsa-miR-6507-3p hsa-miR-4432 hsa-miR-122-5p hsa-miR-5011-5p hsa-miR-548aj-3p hsa-miR-190a-3p hsa-miR-548j-3p hsa-miR-3688-3p hsa-miR-4742-3p hsa-miR-26b-5p hsa-miR-548ae-3p hsa-miR-6501-3p hsa-miR-6720-5p hsa-miR-196a-3p hsa-miR-5093 hsa-miR-3664-5p hsa-miR-766-3p hsa-miR-548am-3p hsa-miR-142-5p hsa-miR-410-3p hsa-miR-3924 hsa-miR-548x-3p hsa-miR-451b hsa-miR-508-5p hsa-miR-4522
hsa-miR-548aq-3p hsa-miR-6849-3p hsa-miR-6512-3p hsa-miR-484 hsa-miR-5590-3p hsa-miR-548ah-3p hsa-miR-4696 hsa-miR-3135a

microRNA set: RNA polymerase II core complex assembly (GO:1990114)
